spermatogenic failure 19
Xenopus tropicalis, Alliance of Genome Resources disease annotations

A spermatogenic failure that is characterized by autosomal recessive inheritance of sperm flagellar morphological abnormalities that has material basis in mutation in the CFAP43 gene on chromosome 10q25.

Identifier: DOID:0070170
Synonyms: SPGF19
Parent terms: is a autosomal recessive disease; is a spermatogenic failure
Evidence codes: IEA electronic annotation

Associated genes (1):
- cfap43 (cilia and flagella associated protein 43): implicated via orthology, IEA based on CFAP43 (Hsa), Cfap43 (Mmu)
